oligopeptide transmembrane transport
Aspergillus nidulans FGSC A4, Gene Ontology annotations

The process in which an oligopeptide is transported across a membrane. Oligopeptides are molecules that contain a small number (2 to 20) of amino-acid residues connected by peptide linkages.

Identifier: GO:0035672
Synonyms: oligopeptide membrane transport
Parent terms: is a oligopeptide transport; is a transmembrane transport
Child terms with annotated genes: dipeptide transmembrane transport (4); tripeptide transmembrane transport (1); phytochelatin 2 import into vacuole (1); oligopeptide import across plasma membrane (4)
Aspect: biological process
Evidence codes: IEA electronic annotation

Genes annotated directly: involved in, IEA (6):
- ANIA_06452 (OPT family oligopeptide transporter)
- ANIA_07702 (OPT family oligopeptide transporter)
- optB (small oligopeptide transporter, OPT family)
- ANIA_00700 (OPT family oligopeptide transporter)
- ANIA_08374 (OPT family oligopeptide transporter)
- optF (small oligopeptide transporter, OPT family)

Further genes annotated to more specific terms (5):
ANIA_01073, ANIA_03408, ANIA_08903, ANIA_08915, hmt1
